Organism: Macaca mulatta
Source: Gene Ontology annotations
Aspect: biological process
Evidence codes: IEA electronic annotation

Genes annotated directly (1):
- STX17 (syntaxin 17): involved in, IEA

GO term: endoplasmic reticulum-Golgi intermediate compartment organization
A process that is carried out at the cellular level which results in the assembly, arrangement of constituent parts, or disassembly of the endoplasmic reticulum (ER)-Golgi intermediate compartment.
Identifier: GO:0097111
Synonyms: endoplasmic reticulum-Golgi intermediate compartment organisation; ER-Golgi intermediate compartment organization; ERGIC organization
Parent terms: is a organelle organization
